potassium channel activity
Homo sapiens, Gene Ontology annotations

Enables the energy-independent facilitated diffusion of a potassium ion through a transmembrane aqueous pore or channel.

Identifier: GO:0005267
Parent terms: is a monoatomic cation channel activity; is a potassium ion transmembrane transporter activity
Child terms with annotated genes: intracellular sodium-activated potassium channel activity (2); voltage-gated potassium channel activity (99); calcium-activated potassium channel activity (12); kainate selective glutamate receptor activity (5); potassium ion leak channel activity (16); mitochondrial ATP-gated potassium channel activity (1); chloride-activated potassium channel activity (2); mechanosensitive potassium channel activity (3)
Aspect: molecular function
Evidence codes: IBA biological aspect of ancestor; IDA direct assay; IEA electronic annotation; IMP mutant phenotype; ISS sequence or structural similarity; NAS non-traceable author statement; TAS traceable author statement

Genes annotated directly (29):
- ABCC8 (ATP binding cassette subfamily C member 8): enables, IMP PMID:24814349; IMP PMID:25720052; IMP PMID:26181369
- ABCC9 (ATP binding cassette subfamily C member 9): contributes to, IMP (part of response to ATP) PMID:24439875; IMP PMID:26181369; IBA; IEA
- AQP1 (aquaporin 1 (Colton blood group)): enables, IMP PMID:11914159
- HCN1 (hyperpolarization activated cyclic nucleotide gated potassium channel 1): enables, NAS PMID:9405696
- KCNA2 (potassium voltage-gated channel subfamily A member 2): enables, TAS PMID:2722779
- KCNC4 (potassium voltage-gated channel subfamily C member 4): enables, TAS PMID:1740329
- KCNJ1 (potassium inwardly rectifying channel subfamily J member 1): enables, IDA PMID:16357011
- KCNK1 (potassium two pore domain channel subfamily K member 1): enables, IDA PMID:22282804; IEA
- KCNK10 (potassium two pore domain channel subfamily K member 10): enables, TAS PMID:10880510; IEA
- KCNK12 (potassium two pore domain channel subfamily K member 12): enables, IDA PMID:25148687; IEA
- KCNK13 (potassium two pore domain channel subfamily K member 13): enables, IDA PMID:24163367; IDA PMID:25148687; IEA
- KCNK16 (potassium two pore domain channel subfamily K member 16): enables, IDA PMID:11263999; IDA PMID:12724142; IDA PMID:28928238; IEA
- KCNK17 (potassium two pore domain channel subfamily K member 17): enables, IDA PMID:11248242; IEA
- KCNK3 (potassium two pore domain channel subfamily K member 3): enables, TAS PMID:9312005; IEA
- KCNK4 (potassium two pore domain channel subfamily K member 4): enables, TAS PMID:10767409; IDA PMID:22282805; IEA
- KCNK5 (potassium two pore domain channel subfamily K member 5): enables, IDA PMID:9812978; IEA; ISS
- KCNK6 (potassium two pore domain channel subfamily K member 6): enables, IDA PMID:28381826; IEA
- KCNK7 (potassium two pore domain channel subfamily K member 7): enables, TAS PMID:10206991; IEA
- KCNK9 (potassium two pore domain channel subfamily K member 9): enables, IDA PMID:11042359; IEA
- KCNN4 (potassium calcium-activated channel subfamily N member 4): enables, TAS; IEA
- KCNQ4 (potassium voltage-gated channel subfamily Q member 4): enables, TAS PMID:10025409; IEA
- KCNU1 (potassium calcium-activated channel subfamily U member 1): enables, IMP PMID:34980136; IMP PMID:35551387; IBA
- MCOLN1 (mucolipin TRP cation channel 1): enables, ISS; IEA
- MCOLN3 (mucolipin TRP cation channel 3): enables, ISS; IEA
- P2RX7 (purinergic receptor P2X 7): enables, IDA PMID:17483156
- PKD2 (polycystin 2, transient receptor potential cation channel): enables, IDA PMID:26269590; ISS; IBA; IEA
- TMEM175 (transmembrane protein 175): enables, IDA PMID:28723891; IEA
- TMEM38A (transmembrane protein 38A): enables, TAS PMID:19095005; IEA; ISS; IBA
- TMEM38B (transmembrane protein 38B): enables, TAS PMID:19095005; IEA; ISS; IBA

Genes annotated directly: enables, IEA (11):
- KCNT1 (potassium sodium-activated channel subfamily T member 1)
- TRPM5 (transient receptor potential cation channel subfamily M member 5)
- KCNK18 (potassium two pore domain channel subfamily K member 18)
- KCNMB2 (potassium calcium-activated channel subfamily M regulatory beta subunit 2)
- KCNK15 (potassium two pore domain channel subfamily K member 15)
- KCNQ3 (potassium voltage-gated channel subfamily Q member 3)
- KCNJ15 (potassium inwardly rectifying channel subfamily J member 15)
- KCNQ2 (potassium voltage-gated channel subfamily Q member 2)
- LRRC52 (leucine rich repeat containing 52)
- KCNJ10 (potassium inwardly rectifying channel subfamily J member 10)
- KCNK2 (potassium two pore domain channel subfamily K member 2)

Complexes and other annotated entities (2):
- Inward rectifying potassium channel complex, Kir6.2-SUR1: enables, IDA PMID:29286281
- Inward rectifying potassium channel complex, Kir6.2-SUR2A: enables, IMP (part of response to ATP) PMID:24439875

Further genes annotated to more specific terms (82):
CCDC51, CCT8L2, GRIK1, GRIK2, GRIK3, GRIK4, GRIK5, HCN2, HCN3, HCN4, KCNA1, KCNA10, KCNA3, KCNA4, KCNA5, KCNA6, KCNA7, KCNAB1, KCNAB2, KCNAB3, KCNB1, KCNB2, KCNC1, KCNC2, KCNC3,
KCND1, KCND2, KCND3, KCNE1, KCNE2, KCNE3, KCNE4, KCNE5, KCNF1, KCNG1, KCNG2, KCNG3, KCNG4, KCNH1, KCNH2, KCNH3, KCNH4, KCNH5, KCNH6, KCNH7, KCNH8, KCNIP2, KCNJ11, KCNJ12, KCNJ13,
KCNJ14, KCNJ16, KCNJ18, KCNJ2, KCNJ3, KCNJ4, KCNJ5, KCNJ6, KCNJ8, KCNJ9, KCNMA1, KCNMB1, KCNMB3, KCNMB4, KCNN1, KCNN2, KCNN3, KCNQ1, KCNQ5, KCNS1, KCNS2, KCNS3, KCNT2, KCNV1, KCNV2,
LRRC26, LRRC38, LRRC55, PKD2L1, SCN2B, SNAP25, TMEM43
